# vacuolar proton-transporting V-type ATPase, V0 domain

Organism: Caenorhabditis elegans
Source: Gene Ontology annotations
Aspect: cellular component
Evidence codes: IBA biological aspect of ancestor; IEA electronic annotation

The V0 domain of a proton-transporting V-type ATPase found in the vacuolar membrane.

Genes annotated directly (6):
- F49C12.12 (DUF1648 domain-containing protein;Ribonuclease kappa): part of, IBA
- C46G7.1 (Ribonuclease kappa): part of, IBA
- unc-32 (V-type proton ATPase 116 kDa subunit a 1): part of, IEA
- vha-17 (V-type proton ATPase subunit e): part of, IBA
- vha-6 (V-type proton ATPase 116 kDa subunit a 3): part of, IEA
- vha-5 (V-type proton ATPase 116 kDa subunit a 2): part of, IEA

Identifier: GO:0000220
Synonyms: vacuolar hydrogen ion-transporting ATPase V0 domain
Parent terms: is a proton-transporting V-type ATPase, V0 domain; part of vacuolar proton-transporting V-type ATPase complex
